Regulation of ATR Pathway
Homo sapiens, miEAA, TAM Function precursor

microRNAs (2):
hsa-mir-107, hsa-mir-185
